BL8493 (NARG1)
Homo sapiens, Harmonizome dataset NURSA Protein Complexes

Set type: protein complex
Association: protein-protein complex associations by identification of protein in complex recovered using IP-MS
Measurement: protein complex by immuno-precipitation followed by mass spectrometry

Genes (48):
- GATAD2A (GATA zinc finger domain containing 2A)
- XRCC4 (X-ray repair cross complementing 4)
- HSP90AB1 (heat shock protein 90 alpha family class B member 1)
- MYH11 (myosin heavy chain 11)
- RACGAP1 (Rac GTPase activating protein 1)
- HSPA8 (heat shock protein family A (Hsp70) member 8)
- PRR14L (proline rich 14 like)
- NF1 (neurofibromin 1)
- HSPA6 (heat shock protein family A (Hsp70) member 6)
- TUBB6 (tubulin beta 6 class V)
- KIF2C (kinesin family member 2C)
- VIM (vimentin)
- PSMD2 (proteasome 26S subunit ubiquitin receptor, non-ATPase 2)
- SLC8A1 (solute carrier family 8 member A1)
- TBC1D15 (TBC1 domain family member 15)
- TUBB2A (tubulin beta 2A class IIa)
- PUF60 (poly(U) binding splicing factor 60)
- TUBB (tubulin beta class I)
- NAA10 (N-alpha-acetyltransferase 10, NatA catalytic subunit)
- NAA16 (N-alpha-acetyltransferase 16, NatA auxiliary subunit)
- EIF4A2 (eukaryotic translation initiation factor 4A2)
- CCT2 (chaperonin containing TCP1 subunit 2)
- PCBP1 (poly(rC) binding protein 1)
- CHCHD3 (coiled-coil-helix-coiled-coil-helix domain containing 3)
- TUBB7P (tubulin beta 7 pseudogene)
- RBM17 (RNA binding motif protein 17)
- PCBP3 (poly(rC) binding protein 3)
- TUBB4B (tubulin beta 4B class IVb)
- LMNA (lamin A/C)
- XRCC6 (X-ray repair cross complementing 6)
- DDX39A (DExD-box helicase 39A)
- PCBP2 (poly(rC) binding protein 2)
- SEPTIN9 (septin 9)
- UBA52 (ubiquitin A-52 residue ribosomal protein fusion product 1)
- NAA15 (N-alpha-acetyltransferase 15, NatA auxiliary subunit)
- HSPA1B (heat shock protein family A (Hsp70) member 1B)
- PATL1 (PAT1 homolog 1, processing body mRNA decay factor)
- RAB38 (RAB38, member RAS oncogene family)
- TUBA1C (tubulin alpha 1c)
- TOGARAM2 (TOG array regulator of axonemal microtubules 2)
- NAA11 (N-alpha-acetyltransferase 11, NatA catalytic subunit)
- USP9X (ubiquitin specific peptidase 9 X-linked)
- DNM2 (dynamin 2)
- HSPA2 (heat shock protein family A (Hsp70) member 2)
- DDIT4 (DNA damage inducible transcript 4)
- EEF1A1 (eukaryotic translation elongation factor 1 alpha 1)
- HSPA5 (heat shock protein family A (Hsp70) member 5)
- TUBA3E (tubulin alpha 3e)
